# [methionine synthase] reductase (NADPH) activity

Organism: Xenopus tropicalis
Source: Gene Ontology annotations
Aspect: molecular function
Evidence codes: IEA electronic annotation

Catalysis of the reaction: [methionine synthase]-cob(II)alamin + NADPH + H+ + S-adenosyl methionine = [methionine synthase]-methylcob(I)alamin + S-adenosylhomocysteine + NADP+.

Genes annotated directly (1):
- mtrr (5-methyltetrahydrofolate-homocysteine methyltransferase reductase): enables, IEA

Identifier: GO:0030586
Synonyms: [methionine synthase]-cobalamin methyltransferase (cob(II)alamin reducing) activity
Parent terms: is a oxidoreductase activity, acting on metal ions, NAD or NADP as acceptor
